E2F6 (E2F transcription factor 6) (part 4 of 7)
Homo sapiens, UniBind robust binding sites

Method: ChIP-seq peaks with a well-placed motif match, within 1000 bases of a transcription start site; from most of the collection's experiments

Genes with a site, most supported first, continued:
MICU3 ENSG00000289225 ZDHHC2 VPS37A CNOT7 MTUS1 MTUS1-DT PCM1 ASAH1 ENSG00000245281 ENSG00000271654 AC025062.3 PSD3 CSGALNACT1 INTS10 LPL ATP6V1B2 LZTS1 NPM2 FHIP2B NUDT18 HR HRURF REEP4 BMP1
POLR3D MIR320A PPP3CC SORBS3 CCAR2 BIN3 EGR3 LOC105379321 RHOBTB2 TNFRSF10A TNFRSF10A-DT CHMP7 R3HCC1 SLC25A37 NKX3-1 NKX2-6 AC012574.1 AC107373.3 EBF2 BNIP3L SDAD1P1 DPYSL2 TRIM35 PTK2B EPHX2
RNU6-1276P ESCO2 PBK LOC100130612 ELP3 ZNF395 EXTL3 EXTL3-AS1 DUSP4 ENSG00000285601 LOC107986935 ENSG00000254013 SARAF AC044849.1 LEPROTL1 ENSG00000289334 GTF2E2 GSR UBXN8 PPP2CB TEX15 WRN PURG POFUT3 ZNF703
ERLIN2 ADGRA2 BRF2 RAB11FIP1 EIF4EBP1 ASH2L STAR BAG4 LSM1 DDHD2 AC084024.4 NSD3 AC087623.2 FGFR1 PLEKHA2 ADAM9 TM2D2 GINS4 GPAT4 ENSG00000253133 ANK1 ENSG00000289514 KAT6A ENSG00000271938 ENSG00000289603
IKBKB IKBKB-DT POLB VDAC3 SLC20A2 SMIM19 RNF170 HOOK3 MIR4469 FNTA POMK HGSNAT SPIDR CEBPD MCM4 PRKDC UBE2V2 SNAI2 ENSG00000288761 AC064807.3 ATP6V1H RGS20 TCEA1 LYPLA1 MRPL15
XKR4 TGS1 TMEM68 LYN RPS20 SNORD54 ENSG00000253603 CHCHD7 PLAG1 BPNT2 LINC01606 FAM110B UBXN2B NSMAF TOX-DT TOX CA8 AC068389.1 CHD7 AC022182.1 ASPH MIR4470 YTHDF3 ENSG00000270673 MTFR1
PDE7A ENSG00000272192 MYBL1 SGK3 MCMDC2 ENSG00000245910 TCF24 COPS5 CSPP1 ARFGEF1 ARFGEF1-DT PREX2 TRAM1 LACTB2-AS1 LACTB2 XKR9 ENSG00000285579 MSC-AS1 MSC ELOC TMEM70 JPH1 GDAP1 AC103952.1 PEX2
ENSG00000288756 PKIA ZC2HC1A ENSG00000286675 LINC01607 ZBTB10 AC009812.1 AC012533.1 PAG1 FABP5 ENSG00000254027 ZFAND1 SNX16 LINC02235 LRRCC1 E2F5 ENSG00000260493 AC011773.1 CA13 ENSG00000258256 CA2 ENSG00000253549 RMDN1 OSGIN2 NBN
DECR1 CALB1 TMEM64 LOC124906712 C8orf88 OTUD6B OTUD6B-AS1 RUNX1T1 TRIQK RBM12B RBM12B-DT RBM12B-AS1 PDP1 MIR378D2HG MIR378D2 RAD54B VIRMA VIRMA-DT DPY19L4 INTS8 CCNE2 NDUFAF6 PLEKHF2 GDF6 MTERF3
PTDSS1 CPQ MTDH AP002982.2 LAPTM4B MATN2 RPL30 ENSG00000288752 POP1 RIDA KCNS2 STK3 OSR2 COX6C AC105328.1 POLR2K SPAG1 RNF19A ANKRD46 YWHAZ ENSG00000253395 ENSG00000202360 ZNF706 NACA4P RRM2B
ENSG00000246263 UBR5 ENSG00000253633 KLF10 LOC101927245 AZIN1 ENSG00000289653 ENSG00000253320 CTHRC1 LRP12 ZFPM2 OXR1 EIF3E EBAG9 EBAG9UORF SYBU ENSG00000248050 TRPS1 EIF3H UTP23 RAD21 RAD21-AS1 MIR3610 AARD EXT1
DSCC1 TBC1D31 C8orf76 ZHX1 ATAD2 NTAQ1 FBXO32 TMEM65 TYW2 RNF139 RNF139-DT NDUFB9 TATDN1 SQLE SQLE-DT TRIB1 LRATD2 ENSG00000253438 MYC PVT1 MIR1207 CYRIB ENSG00000253720 LOC124902026 ASAP1
DNAAF11 PHF20L1 NDRG1 ZFAT AC083843.2 ENSG00000289405 KHDRBS3 AC040914.1 TRAPPC9 CHRAC1 AGO2 ENSG00000280303 PTK2 DENND3 DENND3-AS1 SLC45A4 AC100803.3 PTP4A3 ASTILCS MROH5 LOC124902031 TSNARE1 AC134682.1 ARC JRK
THEM6 LNCOC1 AC108002.1 LYNX1 LYNX1-SLURP2 ZFP41 ENSG00000264668 GLI4 MINCR ZNF696 RHPN1 RHPN1-AS1 MAFA ZC3H3 AC067930.8 RN7SKP175 AC067930.3 GSDMD LOC100310756 MROH6 NAPRT ENSG00000279605 EEF1D TIGD5 PYCR3
GFUS MAPK15 SACK1H IQANK1 MIR4664 ENSG00000254973 SCRIB PUF60 ENSG00000287222 NRBP2 EPPK1 PLEC GRINA OPLAH EXOSC4 AC109322.1 ENSG00000290230 GPAA1 CYC1 HGH1 MROH1 HSF1 BOP1 DGAT1 SLC52A2
ADCK5 CPSF1 AC233992.3 VPS28 TONSL AC084125.1 TMEM276-ZFTRAF1 TMEM276 KIFC2 PPP1R16A SLC33A2 RECQL4 LRRC14 C8orf82 ARHGAP39 ZNF34 ZNF517 ZNF7 ZNF250 ZNF16 ZNF252P-AS1 ZNF252P C8orf33 DOCK8 KANK1
SMARCA2 VLDLR VLDLR-AS1 PUM3 ENSG00000289552 PLPP6 AK3 AL353151.2 RCL1 CD274 RIC1 INCR1 BRD10 MIR4665 TPD52L3 UHRF2 KDM4C DMAC1 AL162386.2 MPDZ NFIB ZDHHC21 ENSG00000215237 ENSG00000291185 TTC39B
PSIP1 SAXO1 RRAGA PLIN2 FOCAD FOCAD-AS1 MOB3B ENSG00000285103 C9orf72 ACO1 TZMP1 TOPORS ENSG00000288684 NDUFB6 APTX DNAJA1 NFX1 AQP3 SUGT1P1 ANKRD18B PTENP1 PTENP1-AS AL356489.1 UBE2R2 UBAP2
ENSG00000288949 RN7SKP114 UBAP1 NUDT2 KIF24 ENHO RPP25L ARID3C GALT ENSG00000258728 AL589645.1 DNAJB5-DT DNAJB5 VCP FANCG STOML2 ATOSB RUSC2 TESK1 ENSG00000288586 RMRP CCDC107 ARHGEF39 TPM2 AL133410.2
TMEM8B HINT2 RECK GLIPR2 GNE RNF38 MELK AL512604.3 EBLN3P ZCCHC7 LOC105376034 GRHPR ZBTB5 POLR1E TOMM5 ENSG00000256966 FRMPD1 EXOSC3 DCAF10 SLC25A51 ENSG00000255872 SHB ALDH1B1 IGFBPL1 FXN
ENSG00000285130 APBA1 AL162412.1 SMC5 ENSG00000268364 C9orf40 ENSG00000203321 NMRK1 OSTF1 RFK GCNT1 CEP78 ENSG00000289440 PSAT1 IDNK UBQLN1 UBQLN1-AS1 KIF27 QNG1 HNRNPK RMI1 AGTPBP1 AL353743.2 KIF27P2 GOLM1
ISCA1 TUT7 GAS1 LINC02872 DAPK1 CTSL CDK20 ENSG00000287750 SPIN1 LOC124902204 NXNL2 CKS2 SECISBP2 GADD45G ENSG00000285907 SYK ENSG00000289123 AUH NFIL3 ROR2 IARS1 IPPK BICD2 ANKRD19P LOC101929748
ENSG00000288271 CARD19 LOC101927993 NINJ1 WNK2 FAM120AOS ENSG00000289031 MIRLET7A1HG ENSG00000158169 PTCH1 ERCC6L2-AS1 ERCC6L2 SLC35D2 ZNF367 AL133477.2 HABP4 CDC14B ZNF510 ZNF782 CTSV AL590705.1 ENSG00000254483 SUGT1P4-STRA6LP TDRD7 AL512590.3
TSTD2 NCBP1 TRMO AL499604.1 ANP32B TRIM14 CORO2A TBC1D2 GABBR2 ANKS6 GALNT12 LOC124902229 COL15A1 ENSG00000270412 TGFBR1 SEC61B ALG2 AL359710.1 NR4A3 STX17 ENSG00000255145 TEX10 MSANTD3 TMEFF1 PGAP4
SMC2 NIPSNAP3A ABCA1 AL359182.1 SLC44A1 FSD1L TMEM38B KLF4 ENSG00000289987 ELP1 ABITRAM CTNNAL1 TMEM245 EPB41L4B TXN ECPAS ZNF483 DNAJC25 DNAJC25-GNG10 LRRC37A5P GNG10 SHOC1 UGCG ENSG00000225513 SUSD1
PTBP3 KIAA1958 ENSG00000230185 INIP SNX30 SNX30-DT WDR31 BSPRY HDHD3 POLE3 C9orf43 RGS3 AL138895.1 WHRN ATP6V1G1 TMEM268 TRIM32 ASTN2 CDK5RAP2 MEGF9 FBXW2 B3GALT9 PSMD5 PHF19 C5
CNTRL RAB14 LHX6 PTGS1 PDCL RC3H2 STRBP DENND1A LHX2 AC006450.1 WDR38 RPL35 ARPC5L ENSG00000289285 GOLGA1 SCAI RABEPK GAPVD1 ENSG00000229582 PBX3 AL161731.1 ZBTB34 RALGPS1 SLC2A8 ZNF79
NIBAN2 PTRH1 MIR3960 MIR2861 FPGS AK1 ST6GALNAC4 PIP5KL1 DPM2 NAIF1 SLC25A25 PTGES2 PTGES2-DT BBLN CIZ1 DNM1 GOLGA2 SWI5 TRUB2 COQ4 CERCAM GLE1 SPTAN1 LOC101929270 DYNC2I2
SET PKN3 ZDHHC12 ENSG00000223478 ZER1 ENDOG LRRC8A KYAT1 NUP188 DOLK SH3GLB2 MIGA2 ENSG00000204055 IER5L LINC01503 LOC124900275 NTMT1 TOR1B ENSG00000288956 FNBP1 AL136141.1 NCS1 ASS1 ENSG00000289933 FUBP3
PRDM12 EXOSC2 ABL1 FIBCD1 AIF1L NUP214 FAM78A POMT1 UCK1 SETX TTF1 BARHL1 GTF3C4 DDX31 AL445645.1 GFI1B GTF3C5 LOC105376306 RALGDS GBGT1 ENSG00000285245 SURF6 MED22 RPL7A SURF1
SURF2 SURF4 STKLD1 REXO4 CACFD1 SLC2A6 MYMK VAV2 WDR5 ENSG00000273249 RNU6ATAC RXRA MIR3689C MIR3689A MRPS2 PIERCE1 KCNT1 CAMSAP1 ENSG00000238058 UBAC1 LINC02846 TMEM250 QSOX2 SNAPC4 PMPCA
ENTR1 INPP5E NOTCH1 NALT1 MIR4674 LINC01451 DIPK1B SNHG7 SNORA17A ENSG00000281808 ENSG00000272679 ENSG00000273066 RABL6 CCDC183-AS1 PHPT1 ENSG00000288873 EDF1 TRAF2 MIR4479 FBXW5 C8G ENSG00000148362 ABCA2 ENTPD2 AL807752.3
SAPCD2 UAP1L1 DPP7 GRIN1 MIR3621 TPRN TMEM203 NDOR1 TUBB4B NELFB BX255925.1 NRARP EXD3 NOXA1 ENTPD8 NSMF MRPL41 DPH7 ZMYND19 CACNA1B MT-TF MT-RNR1 SLC25A6 AKAP17A CD99
STS PUDP MIR4767 FAM9B TBL1X WWC3 MSL3 ENSG00000282840 PRPS2 TMSB4X TCEANC RAB9A OFD1 TRAPPC2 GEMIN8 MOSPD2 FANCB PIGA CLTRN ENSG00000285602 CA5BP1 AP1S2 TXLNG RBBP7 REPS2
SCML1 SCML2 CDKL5 PHKA2 ENSG00000286724 MAP3K15 SH3KBP1 RPS6KA3 SMS PRDX4 ACOT9 CXorf58 APOO KLHL15 ZFX ZFX-AS1 PDK3 POLA1 ARX GK TAB3 PRRG1 ENSG00000250349 XK DYNLT3
RPGR TSPAN7 ENSG00000238123 ENSG00000289570 BCOR ENSG00000288856 MED14 ENSG00000234636 USP9X DDX3X CASK KRABD4 RP2 JADE3 UBA1 ARAF ENSG00000289890 UXT UXT-AS1 LOC791091 SLC38A5 FTSJ1 PORCN PORCN-DT HDAC6
PQBP1 TIMM17B CCDC120 WDR45 ENSG00000288053 ENSG00000289245 ENSG00000280116 ENSG00000279422 PLP2 PRICKLE3 SYP PPP1R3F PAGE4 USP27X-DT USP27X CLCN5 NUDT11 KANTR SMC1A RIBC1 HUWE1 PHF8 FAM120C WNK3 GNL3L
APEX2 VCF2 UBQLN2 SPIN2B AL022157.1 SPIN4 AMER1 AL356317.2 MTMR8 LAS1L MSN STARD8 EFNB1 PJA1 EDA IGBP1 DLG3 DLG3-AS1 TEX11 FOXO4 ZMYM3 NONO TAF1 PIN4 ERCC6L
CITED1 PHKA1 RLIM UPRT ATRX PGK1 ATP7A ENSG00000248503 TAF9B ITM2A CHM CSTF2 TRMT2B CENPI BTK RPL36A RPL36A-HNRNPH2 GLA HNRNPH2 ZMAT1 TMSB15A TCEAL8 TCEAL9 LL0XNC01-250H12.3 TCEAL1
MORF4L2 ENSG00000231154 RAB9B ENSG00000288597 FAM199X RADX DNAAF6 NUP62CL PRPS1 ENSG00000289923 MID2 ACSL4 ENSG00000289365 TMEM164 AMMECR1 ALG13 KLHL13 WDR44 IL13RA1 ZCCHC12 LINC01285 LONRF3 PGRMC1 SLC25A43 SLC25A5
SLC25A5-AS1 UBE2A NKRF ENSG00000289864 SOWAHD RPL39 LOC107985694 UPF3B ZBTB33 CUL4B C1GALT1C1 THOC2 MEMO1P4 XIAP STAG2 ENSG00000232412 TENM1 ENSG00000232599 OCRL APLN UTP14A ENSG00000235189 ELF4 AIFM1 AL139234.1
SLC25A14 FIRRE STK26 RAP2C RAP2C-AS1 GPC3 PHF6 HPRT1 LINC00629 PABIR3 SMIM10 RTL8A SMIM10L2B CT55 ZNF75D ZNF449 SMIM10L2A INTS6L INTS6L-AS1 MAP7D3 HTATSF1 ARHGEF6 FGF13 ATP11C HAPSTR2
FMR1 FMR1-AS1 ENSG00000274086 EOLA1 ENSG00000241489 EOLA1-DT TMEM185A EOLA2 EOLA2-DT MAMLD1 MTM1 CD99L2 GABRE GABRQ ZNF185 PNMA5 PNMA3 PNMA6E ZFP92 TREX2 HAUS7 BCAP31 ABCD1 ARHGAP4 NAA10
HCFC1 TMEM187 IRAK1 MIR718 MECP2 TKTL1 TEX28 FLNA AC245140.3 EMD RPL10 AC245140.2 DNASE1L1 TAFAZZIN GDI1 FAM50A LAGE3 UBL4A IKBKG G6PD GAB3 DKC1 MPP1 VBP1 SPRY3
TMLHE LINC01409 ENSG00000291215 AL645608.2 AGRN LOC100288175 ENSG00000217801 AL645608.8 LINC01342 TTLL10 TNFRSF4 MXRA8 CCNL2 MRPL20-AS1 MRPL20 RN7SL657P CDK11B FO704657.1 GABRD SKI LOC124903824 TNFRSF14 MEGF6 TPRG1L AL513320.1
LRRC47 C1orf174 TNFRSF25 PHF13 Z98884.1 TNFRSF9 ENO1 ENO1-AS1 GPR157 TMEM201 RBP7 DFFA CASZ1 SRM EXOSC10 ENSG00000230337 UBIAD1 MTHFR CLCN6 KIAA2013 MIIP VPS13D AL031283.3 LOC124903852 CASP9
ENSG00000237301 ENSG00000235084 PLEKHM2 CLCNKB ENSG00000291077 RNU1-2 BX284668.6 ENSG00000290122 CROCC SDHB PADI2 ALDH4A1 HTR6 FAM43B DDOST EIF4G3 AL031005.2 LINC02596 CDC42 ENSG00000285752 ZBTB40 E2F2 ID3 RPL11 ELOA-AS1
PITHD1 SRSF10 ENSG00000232298 GRHL3 RCAN3AS CLIC4 SYF2 AL031432.4 ENSG00000284657 LDLRAP1 MTFR1L AL020996.1 PAFAH2 ENSG00000252190 LOC124900433 AL391650.2 ZNF593 C1orf232 ZPLD2P RPS6KA1 PIGV ZDHHC18 KDF1 SLC9A1 NPM1P39
AHDC1 AL445490.1 IFI6 SMPDL3B XKR8 AL512288.1 ATP5IF1 ENSG00000290123 SESN2 SNHG3 TRNAU1AP GMEB1 AL009181.1 TMEM200B PTPRU SDC3 SNRNP40 ZCCHC17 TMEM39B AL445248.1 KPNA6 EIF3I TMEM234 MTMR9LP LCK
HDAC1 AL109945.1 SYNC AC114489.1 NHSL3 FNDC5 TRIM62 ZNF362 ENSG00000233246 SFPQ NCDN KIAA0319L CLSPN AGO4 AL139286.2 COL8A2 AL591845.1 LSM10 AL596257.1 MIR6732 AIRIM EPHA10 YRDC C1orf122 INPP5B
FHL3 RRAGC RRAGC-DT NDUFS5 AL035404.2 HEYL LOC130932201 TRIT1 MFSD2A PPT1 RLF SMAP2 ZFP69B ZFP69B-DT EXO5 ENSG00000238287 AC119677.1 ENSG00000287587 ERMAP SVBP CDC20 CDC20-DT MED8 SZT2 KDM4A
ENSG00000284989 IPO13 ENSG00000288573 DPH2 LOC107984948 SLC6A9 TMEM53 ARMH1 RNU5F-1 SNORD46 PTCH2 ENSG00000226499 HECTD3 HPDL PRDX1 TMEM69 DMBX1 MKNK1 MOB3C LINC00853 ENSG00000225506 ENSG00000290081 FOXD2-AS1 RPL21P25 RNF11
EPS15-AS1 NRDC RAB3B CC2D1B AL513218.2 ORC1 PRPF38A ZYG11B ECHDC2 LRP8 ENSG00000225675 SLC25A3P1 NDC1 YIPF1 IFT25 AL357673.2 SSBP3 TTC4 CIMAP2 JUN ENSG00000290013 AC093424.1 HOOK1 DNAI4 ENSG00000289394
PIN1P1 LINC03102 CTH ZRANB2 AC099786.3 ZZZ3 USP33 NEXN NEXN-AS1 TTLL7 CTBS ENSG00000284882 MCOLN3 SYDE2 ODF2L SH3GLB1 CLCA4-AS1 GTF2B AL596214.1 ENSG00000272931 BTBD8 RPAP2 GLMN EVI5 FNBP1L
DNTTIP2 ARHGAP29 SLC44A3-AS1 ENSG00000235501 TLCD4-RWDD3 DPYD PLPPR4 AGL TRMT13 SASS6 RTCA ENSG00000224616 CDC14A CFAP276 SARS1 ATXN7L2 AMPD2 GNAT2 AL450468.2 STRIP1 LOC105378895 SLC6A17 KCNC4 KCNC4-DT LRIF1
AL360270.3 DENND2D WDR77 ATP5PB LOC101928718 LRIG2 LRIG2-DT HIPK1 HIPK1-AS1 DENND2C NRAS CSDE1 VANGL1 ATP1A1-AS1 CD101-AS1 SEC22B AC244453.2 RNVU1-14 AC245014.3 NUDT17 PIAS3 LIX1L POLR3GL ANKRD34A TXNIP
LOC124904613 ENSG00000230832 FMO5 CHD1L BCL9 ACP6 NBPF11 ENSG00000234283 RNVU1-21 MIR5087 NBPF9 H2BC21 H2AC20 H2AC21 RNU2-17P C1orf54 FALEC MIR4257 RN7SL600P ARNT SETDB1 AL590133.1 C1orf56 PSMD4 PSMB4
TUFT1 AL365436.2 SNX27 MRPL9 OAZ3 RORC S100A10 S100A14 SNAPIN ILF2 MIR6737 RAB13 ENSG00000285641 UBAP2L LTAP1 AQP10 IL6R-AS1 TDRD10 SHE CHRNB2 LOC107985206 KCNN3 PYGO2 ENSG00000271380 EFNA3
SLC50A1 SCAMP3 MSTO1 AL353807.2 DAP3 YY1AP1 ENSG00000203761 GON4L KHDC4 ARHGEF2 ARHGEF2-AS2 TMEM79 SMG5 GLMP ENSG00000288835 NAXE BCAN-AS2 PRCC INSRR LRRC71 ETV3 ENSG00000236957 LOC105371458 CD1D CFAP45
MIR4259 ENSG00000287040 PIGM IGSF8 PEX19 F11R DEDD USP21 AL590714.1 B4GALT3 FCGR2A FCRLB ATF6 ATF6-DT NOS1AP C1orf226 UHMK1 RGS5 AL596087.3 FAM78B ENSG00000234142 ENSG00000227907 CREG1 BLZF1 NME7
Z97200.1 PRRC2C MYOCOS VAMP4 DNM3 PIGC SUCO KLHL20 COP1 ENSG00000236021 ENSG00000273062 AXDND1 TDRD5 TOR1AIP2 TOR1AIP1 AL353708.3 AL353708.1 CEP350 QSOX1 CACNA1E AL355482.1 RNASEL DHX9 ENSG00000287808 LAMC1
COLGALT2 NIBAN1 RNF2 HMCN1 LINC01036 RGS2 ASPM ZBTB41 ENSG00000290127 DENND1B ZNF281 KIF14 KIF21B AL358473.1 PKP1 RNPEP ELF3 ARL8A LGR6 UBE2T SYT2 KDM5B ENSG00000228288 AC098934.4 KLHL12
ADIPOR1 ENSG00000234761 ENSG00000290909 ADORA1 ENSG00000234775 LINC01353 SOX13 ENSG00000226330 MDM4 LEMD1 ELK4 EIF2D MAPKAPK2 ENSG00000226945 YOD1 ENSG00000237074 CR1L CD46P1 CDCA4P3 CD46 CD34 PLXNA2 AL356310.1 DTL INTS7
PACC1 ENSG00000226036 BATF3 NSL1 TATDN3 RPS6KC1 GPATCH2 SPATA17 ENSG00000232480 MTARC2 HLX-AS1 DISP1 TLR5 LOC124904522 CNIH4 WDR26 CNIH3 CNIH3-AS2 LINC01703 MIXL1 PARP1 PSEN2 ENSG00000288674 COQ8A CDC42BPA
ZNF678 MRPL55 GUK1 AL139288.1 TRIM17 RNF187 ENSG00000279306 COG2 TRIM67 DISC1 ENSG00000289377 LNCATV ENSG00000258082 SNORA14B ARID4B GGPS1 GPR137B EDARADD ACTN2 FMN2 DESI2 RNU6-1283P ENSG00000227953 ZNF670-ZNF695 ZNF670
ENSG00000290683 ENSG00000229703 DIP2C-AS2 LARP4B LARP4B-DT IDI1 LINC00200 ENSG00000234556 KLF6 ENSG00000288755 AC025822.2 ENSG00000291045 NET1 LOC105376387 ENSG00000289239 ITIH5 CELF2-AS1 ECHDC3 PROSER2-AS1 ENSG00000289920 ENSG00000289395 RPP38 RPP38-DT FAM171A1 MINDY3
ARL5B MIR1915HG BMI1 PIP4K2A MSRB2 ENSG00000286924 PTF1A GAD2 ABI1 MKX SVIL-AS1 LOC105376473 JCAD MIR7162 NIFKP1 MAP3K8 ENSG00000289874 AL590068.1 ZNF438 AL359546.1 ZEB1 ENSG00000235113 ENSG00000228816 PARD3 ENSG00000226386
CUL2 ENSG00000287528 FZD8 ZNF248 ENSG00000236514 ENSG00000290535 SEPTIN7P9 ENSG00000290458 LINC00839 RET FXYD4 ZNF485 CAP1P2 ZNF32 ENSG00000278531 WASHC2C ENSG00000228702 ENSG00000290460 BMS1P1 MAPK8 VSTM4 TMEM273 C10orf71 ENSG00000236208 CHAT
OGDHL WASHC2A WASHC2EP AL589794.2 CSTF2T DKK1 PRKG1-AS1 PHYHIPL SLC16A9 ANK3 ENSG00000254271 LINC00845 ARID5B RTKN2 AC067751.1 PBLD KIFBP SUPV3L1 EIF4EBP2 UNC5B SLC29A3 VSIR PSAP ASCC1 ANAPC16
MCU MRPS16 ENSG00000227540 PPP3CB PPP3CB-AS1 USP54 AC073389.1 SEC24C LOC124902453 POFUT4 ENSG00000279689 NDST2 ENSG00000272916 VCL AC010997.3 ENSG00000233871 ANXA11 LINC00857 GHITM CCSER2 GRID1 KLLN MLDHR FGFBP3 CPEB3
MARCHF5 FRA10AC1 PLCE1 SORBS1 CCNJ TLL2 AL355490.2 HOGA1 ENSG00000249967 MORN4 SFRP5 ENSG00000257582 COX15 CUTC ENSG00000285932 BLOC1S2 OLMALINC ENSG00000289301 NDUFB8 ENSG00000255339 SFXN3 PDZD7 KCNIP2 ELOVL3 PITX3
FBXL15 TAF5 ITPRIP SORCS1 LOC105378482 GPAM ZDHHC6 VTI1A MIR3663HG LINC03036 DENND10 ENSG00000227307 PLEKHA1 C10orf88 FAM53B AL731577.2 ENSG00000289280 FANK1 MKI67 EBF3 C10orf143 FP565171.1 JAKMIP3 ENSG00000235010 ENSG00000232903
LINC01168 ENSG00000289633 CYP2E1 SYCE1 AL731769.2 PGGHG AC136475.3 B4GALNT4 SIGIRR RNH1 EPS8L2 PIDD1 PNPLA2 TOLLIP TOLLIP-DT ENSG00000230834 CD81-AS1 CARS1 AC108448.3 OSBPL5 HBD ENSG00000229988 ENSG00000290652 TRIM5 LOC101927825
CAVIN3 APBB1 TRIM3 PPFIBP2 SYT9-AS1 CYB5R2 TMEM9B ENSG00000254860 TMEM41B SWAP70 RNF141 IRAG1-AS1 LOC124902629 ENSG00000289919 ENSG00000286959 USP47 MICAL2 LINC00958 ENSG00000256206 PDE3B CYP2R1 CALCA C11orf58 PLEKHA7 ENSG00000290957
RPS13 PIK3C2A KCNC1 TPH1 SAAL1 ENSG00000255254 TMEM86A FANCF CCDC34 LGR4 LGR4-AS1 ENSG00000254489 CCDC73 ABTB2 PDHX APIP FJX1 TRIM44 AC090692.2 COMMD9 RAG1 TRAF6 ENSG00000280331 AC068205.2 HSD17B12
EXT2 CD82 TP53I11 PRDM11 PEX16 LARGE2 AMBRA1 ATG13 HARBI1 ZNF408 ARHGAP1 ARFGAP2 DDB2 KBTBD4 NDUFS3 MTCH2 PTPRJ ENSG00000254518 SEPTIN7P11 CNOT12 AP000781.1 UBE2L6 CTNND1 BTBD18 ENSG00000289621
FAM111B ENSG00000289635 FAM111A-DT LOC100422399 LOC102723575 LINC02739 ENSG00000255139 OSBP MS4A13 CCDC86 AP000777.2 TMEM216 LOC105369329 TMEM258 FEN1 MIR611 MIR1908 RAB3IL1 EEF1DP8 ROM1 EML3 INTS5 POLR2G TMEM179B AP001160.3
TMEM223 MIR6514 STX5 STX5-DT TEX54 STIP1 ENSG00000288852 ENSG00000289486 FERMT3 TRPT1 NUDT22 DNAJC4 FKBP2 LOC114841035 PLCB3 CATSPERZ PRDX5 RPS6KA4 AP005273.2 AP005273.1 SF1 ENSG00000269038 MAP4K2 EHD1 ENSG00000278952
SYVN1 SPDYC LOC105369344 SLC25A45 FRMD8 ENSG00000278050 ENSG00000277599 ENSG00000279243 AP000769.6 MALAT1 EHBP1L1 ENSG00000289339 MIR4690 SIPA1 RELA RELA-DT KAT5 MUS81 EFEMP2 BANF1 EIF1AD AP006287.3 PACS1 AP006287.2 ENSG00000254762
CNIH2 ENSG00000245156 AP001107.2 ENSG00000289560 BRMS1 AP001107.5 PELI3 CCS CCDC87 RCE1 MIR3163 SYT12 PPP1CA RPS6KB2 PITPNM1 CDK2AP2 ENSG00000289343 NDUFV1 NDUFV1-DT ALDH3B1 LRP5 TPCN2 ENSG00000255606 ANO1 AP003555.1
PPFIA1 ENSG00000289074 NADSYN1 RNF121 XNDC1N XNDC1N-ZNF705EP-ALG1L9P IL18BP NUMA1 LRRC51 LRTOMT INPPL1 ENSG00000256633 ARAP1 UCP2 AP003717.4 P4HA3 P4HA3-AS1 AP001372.1 KCNE3 POLD3 MIR4696 NEU3 ENSG00000255136 ARRB1 KLHL35
WNT11 CAPN5 RSF1 AAMDC NARS2 RAB30 PCF11 DLG2 TMEM126B TMEM126A EED ENSG00000288809 ME3 FZD4 FZD4-DT RAB38 TAF1D BKGD ENSG00000284057 MRE11 ANKRD49 PIWIL4 SESN3 FAM76B CEP57
MTMR2 MIR1260B MAML2 BIRC3 LOC100421658 DYNC2H1 AASDHPPT KBTBD3 ELMOD1 C11orf65 BTG4 MIR34C MIR34B PIH1D2 NKAPD1 TIMM8B SDHD ENSG00000255292 LINC02762 ANKK1 ZW10 LOC390251 ENSG00000256167 HTR3A ZBTB16
REXO2 PCSK7 RNF214 CEP164 AP000892.1 UBE4A KMT2A AP004609.1 SLC37A4 VPS11 LOC124902769 HMBS C2CD2L RNF26 ENSG00000254854 ENSG00000271022 SORL1 SORL1-AS1 UBASH3B CLMP LOC124900305 FYRD1 SPA17 SIAE ENSG00000255045
TMEM218 ENSG00000289631 PKNOX2 PKNOX2-DT LOC403312 DDX25 PUS3 FOXRED1 SRPRA TIRAP ST3GAL4 GSEC NFRKB APLP2 ST14 SNX19 AP000911.1 LINC02706 IQSEC3 SLC6A12-AS1 WNK1 LINC00942 FBXL14 ENSG00000246627 ITFG2
ENSG00000258325 CRACR2A ENSG00000283138 ENSG00000272921 CD9 TAPBPL CD27-AS1 ENSG00000269968 IFFO1 CHD4 ENSG00000285238 PIANP COPS7A ENSG00000288814 PTPN6 MIR200C MIR141 RBP5 CLSTN3 AC018653.3 SLC2A3 NECAP1 ENSG00000279865 A2ML1 ENSG00000214826
LOC374443 ENSG00000255734 KLRK1-AS1 STYK1 YBX3 BORCS5 LOH12CR2 DUSP16 DDX47 FAM234B PLBD1 PLBD1-AS1 WBP11 C12orf60 ARHGDIB ENSG00000255909 PYROXD1 RECQL GOLT1B KCNJ8 ETNK1 ETNK1-DT ENSG00000255921 DNAI7 ETFRF1
BHLHE41 AC022509.4 PPFIBP1 MRPS35 ENSG00000256377 CCDC91 AC022364.1 DENND5B-AS1 ENSG00000233381 ETFBKMT ENSG00000276058 FGD4 SYT10 LINC02406 KIF21A REDIC1 AC090630.1 AC006197.2 NELL2 ARID2 ENSG00000289229 SLC38A1 PCED1B-AS1 HDAC7 ASB8
CCDC184 ZNF641 AC090115.1 KANSL2 CCNT1 DDX23 RND1 WNT1 DHH-AS1 LMBR1L MCRS1 AC020612.3 PRPF40B SMARCD1 MIR1293 LARP4 LETMD1 POU6F1 TAMALIN ENSG00000257808 SLC61A1 MAP3K12 HOTAIR HOXC10 ENSG00000251151
ENSG00000273049 ENSG00000273046 LINC02381 ENSG00000289854 ZNF385A AC079313.2 GTSF1 CD63 CD63-AS1 ORMDL2 SARNP RAB5B RPS26 AC034102.3 ZC3H10 MYL6B SMARCC2 AC073896.4 ANKRD52 STAT2 MIP NACA AC026120.3 ZBTB39 INHBE
LOC124902947 DDIT3 LOC128125814 KIF5A ARHGEF25 MARCHF9 TSFM CTDSP2 ATP23 KICS2 ENSG00000243024 RASSF3-AS1 AC025262.4 WIF1 LLPH LLPH-DT TMBIM4 ENSG00000228144 ENSG00000225422 LINC02420 SLC35E3 CPM FAABTP AC011601.1 LOC100128674
LINC02882 ENSG00000257364 ATXN7L3B AC025257.1 KCNC2 GLIPR1L2 KRR1 BBS10 ZDHHC17 PPP1R12A PPP1R12A-AS1 METTL25 CCDC59 AC091214.1 SLC6A15 GALNT4 ENSG00000270344 POC1B-GALNT4 ENSG00000274647 ENSG00000289605 AC126175.2 ENSG00000258125 ENSG00000257512 CRADD NR2C1
VEZT FGD6 SNRPF SNRPF-DT CDK17 AC007656.2 TMPO-AS1 IKBIP APAF1 BLTP3B BLTP3B-DT SCYL2 DEPDC4 UTP20 ARL1 CHPT1 AC010205.1 GNPTAB NUP37 PARPBP ASCL1 TXNRD1 CHST11 C12orf75 TCP11L2
PRDM4 AC126177.3 ENSG00000258072 SELPLG USP30 ANKRD13A ENSG00000280426 C12orf76 ENSG00000286220 ENSG00000290863 ENSG00000289311 GPN3 FAM216A CCDC63 ATXN2 ATXN2-AS BRAP ACAD10 HECTD4 DDX54 RITA1 PLBD2 ENSG00000257359 ENSG00000290033 GCN1
PXN RNF10 LOC128071547 POP5 ACADS C12orf43 P2RX7 P2RX4 ANAPC5 KDM2B ENSG00000256742 TMEM120B RHOF AC084018.2 LINC01089 PSMD9 ENSG00000256950 AC069503.4 MLXIP VPS33A ENSG00000256861 CLIP1 ENSG00000289831 VPS37B OGFOD2
ENSG00000256028 ENSG00000280120 KMT5A TMED2 ENSG00000247373 TCTN2 CCDC92 SCARB1 UBC MIR5188 AACS LINC02372 LOC105370061 ENSG00000249345 ADGRD1 AC073862.1 LINC01257 SFSWAP NOC4L DDX51 P2RX2 TUBA3C TUBA3C-DT ENSG00000289235 GJA3
ENSG00000279135 LATS2 ZDHHC20 LINC00540 ENSG00000234685 ENSG00000262619 LOC105370295 AL391560.2 LSP1P1 ENSG00000276958 LINC00463 MTMR6 NUP58 AL590787.1 CDK8 RPL21 ENSG00000234772 ENSG00000275294 SLC46A3 UBL3 KATNAL1 ENSG00000225039 UBE2L5 ENSG00000288767 SOHLH2
CCNA1 PROSER1 NHLRC3 MRPS31 EPSTI1 DNAJC15 TSC22D1-AS1 SNORA31B AL138963.4 ESD SUCLA2-AS1 ITM2B PHF11 EBPL DHRS12 ENSG00000231856 NEK5 LOC101929657 ENSG00000250299 ENSG00000273784 SUGT1 SUGT1-DT ENSG00000232380 DIS3 PIBF1
AC000403.1 CLN5 ENSG00000283208 ENSG00000289878 GPR180 LINC00391 ABCC4 OXGR1 UBAC2 UBAC2-AS1 ENSG00000285448 ENSG00000280734 ZIC5 GGACT TNFSF13B MYO16 PRECSIT AL139384.2 MCF2L ADPRHL1 CCNB1IP1 PIP4P1 ENSG00000259130 HNRNPC METTL3
TRAV14DV4 TRAV18 TRAJ7 ENSG00000259003 ENSG00000259054 ABHD4 AC243965.2 MRPL52 LRP10 PPP1R3E ZFHX2 AP1G2 DHRS4 DHRS4-AS1 DHRS4L2 DCAF11 EMC9 PSME2 IPO4 AL136295.17 TINF2 ENSG00000289979 DHRS1 NOP9 NFATC4
NYNRIN STXBP6 NOVA1 NOVA1-DT RPS27AP4 AL352984.1 RNU6-7 AL161665.2 RNU6-8 EAPP CFL2 BAZ1A SRP54 ENSG00000258704 PAX9 MIPOL1 FOXA1 GEMIN2 TRAPPC6B PNN-AS1 FBXO33 LOC105370460 KLHL28 TOGARAM1 PRPF39
PRPF39-DT RN7SL3 RN7SL2 AL627171.1 ENSG00000282885 VCPKMT SOS2 RTRAF STYX GNPNAT1 GNPNAT1-DT BMP4 CDKN3 ENSG00000285774 LGALS3 ATG14 LOC124903324 ARID4A PSMA3-AS1 LINC01500 RTN1 DHRS7 PPM1A TRMT5 SLC38A6
KCNH5 PPP1R36 PLEKHG3 MIR4706 AL359232.1 TMEM229B PLEKHH1 LOC646548 ENSG00000259033 COX16 TTC9 TTC9-DT ENSG00000259115 PCNX1 AC004817.2 SIPA1L1-AS1 RBM25 ENSG00000252839 ENSG00000258376 DNAL1 MIR4505 MIDEAS-AS1 YLPM1 EIF2B2 FOS
ENSG00000259687 TTLL5 ERG28 GPATCH2L AC016526.4 LRRC74A ENSG00000289347 TMED8 SAMD15 AHSA1 ENSG00000284959 AL136040.2 SPATA7 PTPN21 AL162171.1 ENSG00000258990 ENSG00000275198 CALM1 TTC7B DGLUCY AL135818.3 TRIP11 UBR7 GON7 GSC
ENSG00000285205 TCL1B TCL1A ATG2B GSKIP LINC02325 CCNK YY1 MIR345 RN7SL523P DIO3 ZNF839 ENSG00000289862 RCOR1 EIF5 ENSG00000291313 MARK3 AL132712.2 TDRD9 KIF26A ENSG00000258748 LINC02691 MIR4710 ADSS1 AKT1
CEP170B CDCA4 RPS20P33 CRIP2 HERC2P2 LOC283683 ENSG00000259425 ENSG00000291163 MKRN3 NDN GABRA5 OCA2 LOC400347 ARHGAP11A ENSG00000262728 ARHGAP11A-SCG5 FMN1 LOC105370759 KATNBL1 SLC12A6 NOP10 NUTM1 ENSG00000259280 TSLIG3B THBS1
EIF2AK4 SRP14 SRP14-DT BMF BUB1B KNSTRN BAHD1 RPUSD2 KNL1 INO80 NDUFAF1 RTF1 ITPKA LTK PLA2G4F CAPN3 ENSG00000260282 TTBK2 CCNDBP1 AC068724.1 LOC124903478 B2M PATL2 SHF AC051619.7
COXFA4L3 AC090527.3 SLC12A1 MYEF2 CTXN2 SHC4 EID1 SECISBP2L DTWD1 FAM227B SLC27A2 SPPL2A WDR72 PIGB PIGBOS1 CCPG1 PIERCE2 DNAAF4 DNAAF4-CCPG1 CGNL1 POLR2M AC018904.2 SLTM CCNB2 LDHAL6B
FAM81A C2CD4B LACTB RPS27L RAB8B AC007950.2 ANKDD1A SPG21 MTFMT AC013553.3 RASL12 RAB11A MEGF11 MAP2K1 ZWILCH RPL4 LINC01169 AAGAB IQCH ANP32A UACA MYO9A SENP8 BBS4 HIGD2B
REC114 LOXL1 STOML1 ISLR2 STRA6 CLK3 AC100835.1 EDC3 ULK3 SCAMP2 RPP25 ENSG00000275645 ENSG00000246877 LOC101929408 PEAK1 HMG20A ENSG00000290666 ENSG00000290667 CIB2 SKIC8 AC090607.5 IREB2 CHRNB4 MTHFS AC015871.7
ST20-MTHFS ENSG00000259642 AC015871.4 ENSG00000288604 FAH ENSG00000277782 STARD5 LOC105370921 RPS17 ENSG00000278013 ENSG00000284803 HOMER2 UBE2Q2P1 LINC00933 ENSG00000291159 ENSG00000254779 LOC105370947 WDR73 SEC11A ZNF592 KLHL25 ENSG00000259560 ISG20 ENSG00000261549 POLGARF
AC133637.2 RHCG ZNF774 IQGAP1 LOC105370969 RN7SL363P SV2B AC127520.1 ENSG00000258741 AC106028.2 AC106028.4 ENSG00000272888 ENSG00000289200 ENSG00000288872 AC009432.1 AC107976.1 NR2F2-AS1 AC024651.2 ENSG00000259424 PGPEP1L LUNAR1 AC015660.5 ADAMTS17 LINS1 AC015712.1
GCAWKR ENSG00000259755 POLR3K SNRNP25 RHBDF1 NPRL3 HBQ1 RGS11 ARHGDIG PGAP6 RPL23AP5 NHLRC4 RAB40C RHOT2 RHBDL1 SOX8 CEROX1 CACNA1H AC120498.6 BAIAP3 TSR3 GNPTG ENSG00000279930 AL031710.2 ENSG00000255513
TBL3 ENSG00000277602 PKD1 MIR3180-5 RAB26 CASKIN1 RNPS1 ENSG00000260778 TEDC2-AS1 CEMP1 ENSG00000215154 LOC652276 ENSG00000260565 PRSS27 PRSS33 PRSS21 FLYWCH1 AC004233.3 MMP25 ZNF205 ZNF200 ZNF263 ZNF174 ZSCAN32 IFT38
SLX4 LINC01569 ENSG00000280063 CORO7-PAM16 CORO7 ENSG00000275515 DNAAF8 ANKS3 ZNF500 ENSG00000260338 ENSG00000140650 TMEM186 USP7-AS1 AC087190.2 RNA5SP404 DEXI SOCS1 LITAF ENSG00000262420 ZC3H7A AC010654.1 SNX29 NPIPB2 CPPED1 U95743.1
MRTFB MIR193BHG PARN PDXDC1 NDE1 MARF1 MIR484 CEP20 ABCC1 RPS15A SYT17 TMC5 GDE1 VPS35L REXO5 ENSG00000283421 ENSG00000258186 METTL9 MOSMO AC092119.3 SDR42E2 POLR3E USP31 PALB2 DCTN5
CACNG3 ENSG00000262587 LCMT1P1 LINC02175 AQP8 SGF29 AC020765.2 AC145285.6 TUFM SPNS1 ENSG00000261067 SLC7A5P1 ENSG00000288632 QPRT SPN ENSG00000280607 ENSG00000281348 CDIPT CDIPTOSP AC120114.2 TMEM219 DOC2A MAPK3 SMG1P5 ZNF747-DT
ZNF764 CTF1 ORAI3 ENSG00000261487 HSD3B7 STX4 BCKDK AC093520.1 RUSF1 RUSF1-DT AC074050.2 CLUHP3 ENSG00000261239 SHCBP1 DNAJA2 DNAJA2-DT N4BP1 ENSG00000289119 LOC105371240 ADCY7 BRD7 AC007493.2 LINC02140 LOC105371272 AC007491.1
IRX5 ENSG00000289307 AMFR MT1X ENSG00000259827 HERPUD1 RSPRY1 PSME3IP1 ARL2BP KATNB1 ENSG00000288753 LOC388282 CFAP263 GINS3 AC009118.2 CDH11 AC010542.2 ENSG00000260851 AC044802.2 RRAD CES4A ENSG00000289415 PHAF1 B3GNT9 FBXL8
NOL3 SLC9A5 LRRC36 KCTD19 THAP11 ENSG00000261884 SLC12A4 DPEP2 PLA2G15 ZFP90 TANGO6 SNTB2 PDF NOB1 WWP2 ST3GAL2 FCSK ENSG00000260156 VAC14 CALB2 ENSG00000261348 TLE7 TAT-AS1 MARVELD3 AC009097.2
AC009097.4 AP1G1 ZNF821 DHX38 TXNL4B ZFHX3 WDR59 ZFP1 CHST6 KARS1 ENSG00000166848 LINC02125 ADAMTS18 AC025284.1 NUDT7 CDYL2 ENSG00000197943 HSBP1 CDH13-AS2 ENSG00000288849 NECAB2 HSDL1 DNAAF1 MEAK7 CRISPLD2
AC025280.2 KIAA0513 ENSG00000289551 MIR5093 EMC8 COX4I1 RPL10AP12 ENSG00000268804 KLHDC4 SLC7A5 CYBA RNF166 CTU2 ENSG00000224888 ZNF778 ANKRD11 ANKRD11-AS2 ENSG00000197912 RPL13 ENSG00000200084 VPS9D1-AS1 MC1R ENSG00000198211 URAHP VPS53
GEMIN4 DBIL5P ENSG00000262434 ABR PITPNA PRPF8 AC130343.2 MIR22HG DPH1 OVCA2 AC090617.10 METTL16 CTNS SHPK ENSG00000262304 NCBP3 ATP2A3 RN7SL774P UBE2G1 MYBBP1A AC118754.2 SMTNL2 MED11 AC091153.4 PLD2
CHRNE DHX33 ENSG00000262099 NLRP1 AC004706.1 MIR4520-1 MIR4520-2 SLC13A5 AC040977.1 SLC16A11 DVL2 NEURL4 ENSG00000224647 TNK1 NLGN2 TMEM102 SHBG ALOXE3 MIR4521 AURKB CTC1 ENSG00000289984 LOC124903916 NDEL1 CFAP52
AC015908.4 DNAH9 ZNF18 ENSG00000289910 MAP2K4 RPL21P122 AC005277.1 MGC12916 TEKT3 NCOR1 PIGL SNHG29 ENSG00000277108 ZNF287 ZNF624 AC098850.2 PLD6 FLCN ENSG00000264187 PEMT AC020558.1 RAI1 MIR6777 DRC3 TOM1L2
ALKBH5 LLGL1 PRPSAP2 ENSG00000289213 EPN2 ALDH3A2 ENSG00000289453 LINC02693 ENSG00000266673 ENSG00000274748 ENSG00000266885 ENSG00000264431 WSB1 MIR4522 LINC03146 KSR1 NOS2 NLK SPAG5 ENSG00000227543 RAB34 AC010761.6 NEK8 TRAF4 AC010761.2
MIR451B MIR451A FLOT2 AC024267.6 PHF12 MYO18A TAOK1 AC068025.1 MIR4523 AC104564.3 GIT1 SSH2 EFCAB5 NSRP1 AC104984.2 hsa-mir-423 MIR423 MIR3184 CPD ENSG00000264538 RPS17P3 ADAP2 MIR193A AC003101.2 ENSG00000265574
